Organism: Mus musculus
Source: Enrichr library MGI Mammalian Phenotype 2017
Set type: genes associated with a phenotype

Genes (48):
Adcy3, Adh7, Agtpbp1, Arx, Casp3, Ccdc88a, Clp1, Cnga2, Dab1, Cit, Dlx5, Ebf2, Efna2, Egfr, Fyn, Htt, Id2, Kif14, Lhx2, Lrp2, Map1b, Map3k12, Mecp2, Naglu, Ncam1,
Ncam2, Nek1, Npc1, Or10a4, Pafah1b1, PCDHA, Prnp, Prok2, Prokr2, Pten, Reln, Rpl38, Sall1, Sema3a, Ski, Sox10, Sox11, Trio, Vac14, Vax1, Zeb1, Zfp423, Zic2

Set: MP:0000819 abnormal olfactory bulb morphology
